Drosophila mauritiana: curated Gene Ontology annotations
Source: UniProt-GOA
Evidence codes: ISS sequence or structural similarity; ND no data

DNA binding (molecular function, GO:0003677)
- His4 (Histone H4): enables, ISS; enables, ISS PMID:14676429

GTPase activity (molecular function, GO:0003924)
- Ras85D (Ras-like protein 1): enables, ISS

alcohol dehydrogenase (NAD+) activity (molecular function, GO:0004022)
- Adh (Alcohol dehydrogenase): enables, ISS

alpha-amylase activity (molecular function, GO:0004556)
- Amy-d (Alpha-amylase A): enables, ISS
- Amyrel (Alpha-amylase-related protein): enables, ISS

cytochrome-c oxidase activity (molecular function, GO:0004129)
- mt:CoI (Cytochrome c oxidase subunit 1): enables, ISS

protein-containing complex binding (molecular function, GO:0044877)
- His2B (Histone H2B): enables, ISS (has input NuA4 histone acetyltransferase complex)

structural constituent of vitelline membrane (molecular function, GO:0008316)
- Vm32E (Vitelline membrane protein Vm32E): enables, ISS

defense response to Gram-negative bacterium (biological process, GO:0050829)
- CecB (Cecropin-B): involved in, ISS PMID:2390977
- CecC (Cecropin-C): involved in, ISS

defense response to Gram-positive bacterium (biological process, GO:0050830)
- Anp (Andropin): involved in, ISS PMID:1899226
- CecB: involved in, ISS PMID:2390977
- CecC: involved in, ISS

male-specific antibacterial humoral response (biological process, GO:0006962)
- Anp: involved in, ISS PMID:1899226

meiotic metaphase chromosome alignment (biological process, GO:0051311)
- Spc25 (Kinetochore protein Spc25): involved in, ISS PMID:17333235

meiotic spindle organization (biological process, GO:0000212)
- Spc25: involved in, ISS PMID:17333235

mitotic metaphase chromosome alignment (biological process, GO:0007080)
- Spc25: involved in, ISS PMID:17534428

nucleosome assembly (biological process, GO:0006334)
- His4: involved in, ISS; involved in, ISS PMID:14676429

sex differentiation (biological process, GO:0007548)
- janB (Sex-regulated protein janus-B): involved in, ISS
- janA (Sex-regulated protein janus-A): involved in, ISS

smooth muscle contraction (biological process, GO:0006939)
- Dsk (Drosulfakinins): involved in, ISS

vitelline membrane formation involved in chorion-containing eggshell formation (biological process, GO:0007305)
- Vm32E: involved in, ISS

Ndc80 complex (cellular component, GO:0031262)
- Spc25: part of, ISS; part of, ISS PMID:17333235

cellular_component (cellular component, GO:0005575)
- Ras85D: is active in, ND

extracellular region (cellular component, GO:0005576)
- Vm32E: located in, ISS
- SP (Sex peptide): located in, ISS
- Anp: located in, ISS PMID:1899226
- CecA1 (Cecropin-A1): located in, ISS PMID:2390977
- CecB: located in, ISS PMID:2390977
- Dsk: located in, ISS
- CecC: located in, ISS

mitochondrial inner membrane (cellular component, GO:0005743)
- mt:CoI: located in, ISS
- mt:Cyt-b (Cytochrome b): located in, ISS

muscle myosin complex (cellular component, GO:0005859)
- Mlc1 (Myosin alkali light chain 1): part of, ISS PMID:3106119

nucleosome (cellular component, GO:0000786)
- His4: part of, ISS; part of, ISS PMID:14676429

nucleus (cellular component, GO:0005634)
- Spc25: located in, ISS
